Organism: Homo sapiens
Source: Enrichr library DisGeNET
Set type: genes associated with a disease
Resource: https://www.disgenet.org

Genes (115):
- MIA3 (MIA SH3 domain ER export factor 3)
- TARID (TCF21 antisense RNA inducing promoter demethylation)
- JCAD (junctional cadherin 5 associated)
- DMD (dystrophin)
- ATP2B1 (ATPase plasma membrane Ca2+ transporting 1)
- ESR1 (estrogen receptor 1)
- ACE2 (angiotensin converting enzyme 2)
- MMP14 (matrix metallopeptidase 14)
- MIR662 (microRNA 662)
- C2 (complement C2)
- DNAH8 (dynein axonemal heavy chain 8)
- AKT1 (AKT serine/threonine kinase 1)
- PLN (phospholamban)
- NOS3 (nitric oxide synthase 3)
- MIR126 (microRNA 126)
- AXL (AXL receptor tyrosine kinase)
- SMG6 (SMG6 nonsense mediated mRNA decay factor)
- FLT1 (fms related receptor tyrosine kinase 1)
- CCNA2 (cyclin A2)
- SVEP1 (sushi, von Willebrand factor type A, EGF and pentraxin domain containing 1)
- SP100 (SP100 nuclear body protein)
- IL6 (interleukin 6)
- NCAM1 (neural cell adhesion molecule 1)
- CCN1 (cellular communication network factor 1)
- IGFBP3 (insulin like growth factor binding protein 3)
- POM121L9P (POM121 transmembrane nucleoporin like 9, pseudogene)
- NOA1 (nitric oxide associated 1)
- CARF (calcium responsive transcription factor)
- VEGFA (vascular endothelial growth factor A)
- RUNX1 (RUNX family transcription factor 1)
- GRK3 (G protein-coupled receptor kinase 3)
- ABCC5 (ATP binding cassette subfamily C member 5)
- TGFB1 (transforming growth factor beta 1)
- CDH13 (cadherin 13)
- FES (FES proto-oncogene, tyrosine kinase)
- GGCX (gamma-glutamyl carboxylase)
- IGF2 (insulin like growth factor 2)
- COL4A1 (collagen type IV alpha 1 chain)
- SWAP70 (switching B cell complex subunit SWAP70)
- PDE5A (phosphodiesterase 5A)
- LDLR (low density lipoprotein receptor)
- ARHGEF26 (Rho guanine nucleotide exchange factor 26)
- ANGPTL4 (angiopoietin like 4)
- LIPA (lipase A, lysosomal acid type)
- CASP3 (caspase 3)
- ANGPT1 (angiopoietin 1)
- MUC2 (mucin 2, oligomeric mucus/gel-forming)
- ALAS2 (5'-aminolevulinate synthase 2)
- HAND1 (heart and neural crest derivatives expressed 1)
- FLNC (filamin C)
- CSF3 (colony stimulating factor 3)
- SLC6A4 (solute carrier family 6 member 4)
- PPP3CA (protein phosphatase 3 catalytic subunit alpha)
- SCARB1 (scavenger receptor class B member 1)
- SPP1 (secreted phosphoprotein 1)
- ANGPT2 (angiopoietin 2)
- TM7SF2 (transmembrane 7 superfamily member 2)
- MPC2 (mitochondrial pyruvate carrier 2)
- APOE (apolipoprotein E)
- TIMP1 (TIMP metallopeptidase inhibitor 1)
- HFE (homeostatic iron regulator)
- MIR508 (microRNA 508)
- GRK2 (G protein-coupled receptor kinase 2)
- BCAS3 (BCAS3 microtubule associated cell migration factor)
- RHOU (ras homolog family member U)
- ATXN2 (ataxin 2)
- BSG (basigin (Ok blood group))
- NOX5 (NADPH oxidase 5)
- SERPINE1 (serpin family E member 1)
- ANKRD1 (ankyrin repeat domain 1)
- PTK2B (protein tyrosine kinase 2 beta)
- CHL1 (cell adhesion molecule L1 like)
- TNNT2 (troponin T2, cardiac type)
- TNNI3 (troponin I3, cardiac type)
- CEBPD (CCAAT enhancer binding protein delta)
- ACE (angiotensin I converting enzyme)
- VPS51 (VPS51 subunit of GARP complex)
- ABCG8 (ATP binding cassette subfamily G member 8)
- MPO (myeloperoxidase)
- PLPP3 (phospholipid phosphatase 3)
- GATA4 (GATA binding protein 4)
- CITED2 (Cbp/p300 interacting transactivator with ED-rich tail 2)
- BMAL1 (basic helix-loop-helix ARNT like 1)
- PHACTR1 (phosphatase and actin regulator 1)
- HGF (hepatocyte growth factor)
- GH1 (growth hormone 1)
- GRK5 (G protein-coupled receptor kinase 5)
- HNF1A (HNF1 homeobox A)
- IGF1 (insulin like growth factor 1)
- IL6R (interleukin 6 receptor)
- ATP2A2 (ATPase sarcoplasmic/endoplasmic reticulum Ca2+ transporting 2)
- MYH7 (myosin heavy chain 7)
- ZC3HC1 (zinc finger C3HC-type containing 1)
- GAPDH (glyceraldehyde-3-phosphate dehydrogenase)
- TEK (TEK receptor tyrosine kinase)
- SEMA6A (semaphorin 6A)
- LPA (lipoprotein(a))
- MARCKSL1 (MARCKS like 1)
- SMAD3 (SMAD family member 3)
- RHOA (ras homolog family member A)
- PCSK9 (proprotein convertase subtilisin/kexin type 9)
- MMP3 (matrix metallopeptidase 3)
- ERBB2 (erb-b2 receptor tyrosine kinase 2)
- CSRP3 (cysteine and glycine rich protein 3)
- BCL3 (BCL3 transcription coactivator)
- TNF (tumor necrosis factor)
- TDRKH (tudor and KH domain containing)
- HIF1A (hypoxia inducible factor 1 subunit alpha)
- ADRB1 (adrenoceptor beta 1)
- RNF111 (ring finger protein 111)
- IL18 (interleukin 18)
- MRAS (muscle RAS oncogene homolog)
- CDKN2B-AS1 (CDKN2B and CDKN2A antisense cis and trans regulatory RNA 1)
- CXCL12 (C-X-C motif chemokine ligand 12)
- ATXN1 (ataxin 1)

Set: Ischemic cardiomyopathy
